Compound: Mevastatin
Species: Homo sapiens
Database: DSigDB
Evidence: text mining of abstracts

Genes named with it (1):
- CYP2B6 (cytochrome P450 family 2 subfamily B member 6): PMID 23737252, 20547366, 21144838, 23744742, 23474968
